Organism: Homo sapiens
Source: BloodGen3 blood transcription modules
Method: co-expression across 16 blood transcriptome conditions

Genes (22):
CMC1 DYNLL2 DYNLRB1 ETF1 FLVCR1 GOSR2 HERPUD1 HLA-F KLHL5 LNPEP LOC652481 LYPLAL1 NME6 PDIA6 POP4 RNF4 RPL23AP7 RPL34 SLC39A6 SRI TIMM23 ZNF394

Module: M15.70 Protein modification
Module aggregate: A26
